Recurrent pancreatitis
Homo sapiens, DisGeNET, all sources

UMLS: C4551632
Class: Disease or Syndrome

Score 0.1 to 0.3 (9):
- CFTR (CF transmembrane conductance regulator)
- PRSS1 (serine protease 1)
- SPINK1 (serine peptidase inhibitor Kazal type 1)
- CASR (calcium sensing receptor)
- CPA1 (carboxypeptidase A1)
- LPL (lipoprotein lipase)
- PRSS2 (serine protease 2)
- CTRC (chymotrypsin C)
- CDC73 (cell division cycle 73)

Score below 0.1, mostly text-mined (5):
- APOC2 (apolipoprotein C2)
- HPT (hypoparathyroidism)
- MT-TL1 (mitochondrially encoded tRNA leucine 1 (UUA/G))
- CELA3B (chymotrypsin like elastase 3B)
- GPIHBP1 (glycosylphosphatidylinositol anchored high density lipoprotein binding protein 1)
